NBPF20 (Homo sapiens): relations recorded in curated interaction databases

NBPF20 interacts with ESR2 (BioGRID) [PMID 29509190]; SNIP1 (BioGRID) [PMID 30404004].